# alkaptonuria

Organism: Rattus norvegicus
Source: Rat Genome Database disease ontology annotations
Evidence codes: ISO sequence orthology; ISS sequence or structural similarity

An amino acid metabolic disorder that involves phenylalanine and tyrosine metabolism with the accumulation of homogentisic acid, a toxic tyrosine byproduct.

Genes annotated directly (1):
- Hgd (homogentisate 1, 2-dioxygenase): ISO from CTD; ISO from OMIM; ISO from ClinVar PMID:1001939; 2 more

Identifier: DOID:9270
Synonyms: AKU; Alcaptonuria; Alcaptonurias; HGD-RELATED CONDITION; homogentisate 1,2-dioxygenase deficiency; Homogentisic Acid Oxidase Deficiency
Parent terms: is a amino acid metabolic disorder
Child terms with annotated genes: Alkaptonuric Ochronosis (1)
